Organism: Mus musculus
Source: Alliance of Genome Resources disease annotations
Evidence codes: IEA electronic annotation

Associated genes (21):
- Sftpb (surfactant associated protein B): implicated via orthology, IEA based on SFTPB (Hsa)
- Abca3 (ATP-binding cassette, sub-family A member 3): implicated via orthology, IEA based on ABCA3 (Hsa)
- Il18 (interleukin 18): marker via orthology, IEA based on IL18 (Hsa)
- Ghrhr (growth hormone releasing hormone receptor): marker via orthology, IEA based on Ghrhr (Rno)
- Il9 (interleukin 9): marker via orthology, IEA based on IL9 (Hsa)
- Mbl2 (mannose-binding lectin (protein C) 2): implicated via orthology, IEA based on MBL2 (Hsa)
- Mmp1a (matrix metallopeptidase 1a (interstitial collagenase)): implicated via orthology, IEA based on MMP1 (Hsa)
- Il15 (interleukin 15): marker via orthology, IEA based on IL15 (Hsa)
- Tfpi (tissue factor pathway inhibitor): implicated via orthology, IEA based on TFPI (Hsa)
- Il10 (interleukin 10): implicated via orthology, IEA based on IL10 (Hsa)
- Lep (leptin): marker via orthology, IEA based on LEP (Hsa)
- Mmp1b (matrix metallopeptidase 1b (interstitial collagenase)): implicated via orthology, IEA based on MMP1 (Hsa)
- Gc (vitamin D binding protein): marker via orthology, IEA based on GC (Hsa)
- Kcnj16 (potassium inwardly-rectifying channel, subfamily J, member 16): implicated via orthology, IEA based on Kcnj16 (Rno)
- Gstp3 (glutathione S-transferase pi 3): implicated via orthology, IEA based on GSTP1 (Hsa)
- Gstp2 (glutathione S-transferase, pi 2): implicated via orthology, IEA based on GSTP1 (Hsa)
- Ghrh (growth hormone releasing hormone): marker via orthology, IEA based on Ghrh (Rno)
- Nup188 (nucleoporin 188): implicated via orthology, IEA based on NUP188 (Hsa)
- Gstp1 (glutathione S-transferase, pi 1): implicated via orthology, IEA based on GSTP1 (Hsa)
- Phox2b (paired-like homeobox 2b): implicated via orthology, IEA based on PHOX2B (Hsa)
- Ccl5 (C-C motif chemokine ligand 5): marker via orthology, IEA based on CCL5 (Hsa)

Further genes annotated to more specific terms (112):
Ada Adcy9 Adrb2 Ager Agt AI182371 Alox5 Ambp Atad3a Bdnf C3 C3ar1 C5ar1 Cat Ccl2 Clcn6 Col2a1 Cx3cl1 Cxcl10 Cxcl5 Dctn1 Dnajb1 Dnajb13 Dnajb4 Dnajb5
Edn1 Epas1 Erf F3 Fxr1 Gls Gls2 Hbb-b1 Hbb-b2 Hbb-bh2 Hbb-bs Hbb-bt Hc Hmox1 Hspa4 Icam1 Ighmbp2 Il13 Il1b Il1rn Il33 Lbp Lbx1 Lpcat1 Lta
Mfn1 Mir155 Mir223 Mmp9 Muc1 Mylk Myo1h Myod1 Ndst1 Nkx2-1 Nos2 Nos3 Nppb Npsr1 Oas1a Oas1b Oas1c Oas1d Oas1e Oas1f Oas1g Oas1h Pdpn Pla2g2a Plau
Ppbp Psmb9 Ralgapa1 Ramp2 Ripk3 Scnn1a Scnn1b Serpina3a Serpina3b Serpina3c Serpina3f Serpina3g Serpina3i Serpina3j Serpina3k Serpina3m Serpina3n Serpine1 Sftpa1 Sftpc Sftpd Sgms1 Sod1 Sod2 Tardbp
Tbxa2r Tgfb1 Thbd Tlx3 Tnf Tnfrsf1a Tnfrsf1b Tnnc2 Ttc21b Ttn Vegfa Wdr19

Disease: respiratory failure
A lung disease characterized by inadequate gas exchange by the respiratory system.
Identifier: DOID:11162
Synonyms: acute and chronic respiratory failure; acute-on-chronic respiratory failure; Respiratory Depression; Respiratory Insufficiency; respiratory insufficiency/failure; ventilatory depression
Parent terms: is a lung disease; is a Respiration Disorders
Child terms with annotated genes: immunodeficiency 100 (8); neuronal ceroid lipofuscinosis 15 (1); congenital myopathy 9A (1); congenital myopathy 17 (1); congenital myopathy 21 (4); neonatal lethal pontocerebellar hypoplasia, hypotonia, and respiratory insufficiency syndrome (1); asphyxiating thoracic dystrophy 4 (1); asphyxiating thoracic dystrophy 5 (1); myofibrillar myopathy 9 (1); neonatal respiratory failure (5); adult respiratory distress syndrome (65); pulmonary edema (14); newborn respiratory distress syndrome (22); Hypoventilation (7)
